# Townes-Brocks Syndrome 2

Organism: Rattus norvegicus
Source: Rat Genome Database disease ontology annotations
Evidence codes: ISO sequence orthology

Genes annotated directly (1):
- Dact1 (dishevelled-binding antagonist of beta-catenin 1): ISO from OMIM; ISO from ClinVar PMID:25741868

Identifier: DOID:9004070
Synonyms: DACT1-RELATED CONDITION; TBS2
Parent terms: is a Townes-Brocks syndrome
